MP:0002375 abnormal thymus medulla morphology
Mus musculus, Enrichr library MGI Mammalian Phenotype 2017

Set type: genes associated with a phenotype

Genes (16):
Bcl11b, Atcay, Aire, Rassf5, Lta, Ltbr, Themis, Jag2, Runx1, Ikzf1, Zfp36, Hivep2, Lrfn2, Twist2, Map3k14, Jak3
